Organism: Mus musculus
Source: Alliance of Genome Resources curated wild-type expression
Aspect: anatomical structure
Further genes annotated only to more specific terms: 2203

Genes expressed here (9):
- Akt1 (Akt serine/threonine kinase 1): (TS27, immunohistochemistry) PMID:19710174
- Atp1b1 (ATPase, Na+/K+ transporting, beta 1 polypeptide): (TS23, RNA in situ) PMID:21267068
- Casp3 (caspase 3): (TS27, immunohistochemistry) PMID:19710174
- Egfr (epidermal growth factor receptor): (TS27, immunohistochemistry) PMID:19710174
- Itga4 (integrin alpha 4): (TS21, immunohistochemistry) PMID:7526952
- Mtor (mechanistic target of rapamycin kinase): (TS27, immunohistochemistry) PMID:19710174
- Rela (Rela proto-oncogene, NFKB subunit): (TS20, RNA in situ) PMID:18161062
- Scgb1a1 (secretoglobin, family 1A, member 1): (TS27, immunohistochemistry) PMID:19710174
- Sftpb (surfactant associated protein B): (TS28, RNA in situ) PMID:1733280

Structure: lower respiratory tract
Identifier: EMAPA:16738
Parent terms: part of respiratory tract
Child terms with annotated genes: laryngo-tracheal groove (16); main bronchus (559); trachea (2104); lower respiratory tract epithelium (1)
